Disease: Meier-Gorlin syndrome 10
Species: Rattus norvegicus
Database: Rat Genome Database disease ontology annotations
Description: A Meier-Gorlin syndrome that is characterized by intrauterine growth retardation, short stature with proportionate microcephaly, microtia, and absent or hypoplastic patellae and that has material basis in homozygous mutation in the DONSON gene on chromosome 21q22.
Identifier: DOID:0051070
Parent terms: is a autosomal recessive disease; is a Meier-Gorlin syndrome
Evidence codes: ISO sequence orthology

Genes annotated directly (1):
- Donson (DNA replication fork stabilization factor DONSON): ISO from OMIM; ISO from ClinVar PMID:25741868
